Organism: Homo sapiens
Source: miEAA, miRPathDB GO Biological process mature

microRNAs (9):
- hsa-miR-155-3p
- hsa-miR-27a-3p
- hsa-miR-518c-3p
- hsa-miR-92a-1-5p
- hsa-miR-29b-3p
- hsa-miR-638
- hsa-miR-200a-3p
- hsa-miR-214-3p
- hsa-miR-22-3p

microRNA set: positive regulation of cardiac muscle cell apoptotic process
